Organism: Macaca mulatta
Source: Gene Ontology annotations
Aspect: cellular component
Evidence codes: IBA biological aspect of ancestor; IEA electronic annotation

Genes annotated directly: located in, IEA (8):
RAB27B FURIN IGF2R SLC2A4 CLRN1 STEAP2 ATP7A SORT1

Genes annotated directly: is active in, IBA (7):
RAB8B, TGOLN2, RAB12, RAB8A, RAB27A, RAB13, SPG21

Further genes annotated to more specific terms (18):
- CLTB (clathrin light chain B)
- SYNRG (synergin gamma)
- CLTC (clathrin heavy chain)
- CLBA1 (clathrin binding box of aftiphilin containing 1)
- CLTA (clathrin light chain A)
- AP1G1 (adaptor related protein complex 1 subunit gamma 1)
- AP1G2 (adaptor related protein complex 1 subunit gamma 2)
- SLC18A3 (solute carrier family 18 member A3)
- AFTPH (aftiphilin)
- CLTCL1 (clathrin heavy chain like 1)
- AP1S2 (adaptor related protein complex 1 subunit sigma 2)
- AP1M2 (adaptor related protein complex 1 subunit mu 2)
- RASSF9 (Ras association domain family member 9)
- AP1S1 (adaptor related protein complex 1 subunit sigma 1)
- AP1B1 (adaptor related protein complex 1 subunit beta 1)
- AP1S3 (adaptor related protein complex 1 subunit sigma 3)
- AP4B1 (adaptor related protein complex 4 subunit beta 1)
- AP1M1 (adaptor related protein complex 1 subunit mu 1)

GO term: trans-Golgi network transport vesicle
A vesicle that mediates transport between the trans-Golgi network and other parts of the cell.
Identifier: GO:0030140
Synonyms: TGN transport vesicle; trans-Golgi network constitutive secretory pathway transport vesicle
Parent terms: is a Golgi-associated vesicle; is a transport vesicle; is a clathrin-coated vesicle
Child terms with annotated genes: trans-Golgi network transport vesicle membrane (18)
